Gene list: glutamate homeostasis
Species: Danio rerio
Database: FishEnrichr library Phenotype GeneRIF
Set type: genes linked to the term through PubMed papers that mention both

Genes (9):
nsfa, atp7a, slc1a2b, sod1, hcrt, sp1, entpd1, panx1a, gnrh3
